meiotic chromosome separation
Macaca mulatta, Gene Ontology annotations

The process in which chromosomes are physically detached from each other during meiosis.

Identifier: GO:0051307
Synonyms: chromosome separation during meiosis; meiotic chromosome resolution
Parent terms: is a chromosome separation; is a meiotic cell cycle process; part of meiotic chromosome segregation
Child terms with annotated genes: male meiosis chromosome separation (1)
Aspect: biological process
Evidence codes: IBA biological aspect of ancestor

Genes annotated directly (1):
- ESPL1 (extra spindle pole bodies like 1, separase): involved in, IBA

Further genes annotated to more specific terms (1):
- M1AP (meiosis 1 associated protein)
